Organism: Homo sapiens
Source: Rat Genome Database disease ontology annotations
Evidence codes: HEP high-throughput expression pattern; IAGP association of genotype and phenotype; IDA direct assay; IEP expression pattern; IGI genetic interaction; IMP mutant phenotype; ISO sequence orthology

Genes annotated directly (92):
- ARPC5 (actin related protein 2/3 complex subunit 5): IEP PMID:22089643
- ARID1A (AT-rich interaction domain 1A): IAGP from ClinVar | exacerbates, HEP PMID:32823232
- LTBP4 (latent transforming growth factor beta binding protein 4): IAGP from ClinVar PMID:28492532
- EHF (ETS homologous factor): disease progression, IEP PMID:41320721
- PTPN11 (protein tyrosine phosphatase non-receptor type 11): IAGP from ClinVar PMID:11704759
- MIR9-3 (microRNA 9-3): exacerbates, IDA PMID:22282464
- CDK4 (cyclin dependent kinase 4): IEP PMID:9751261
- MAP2K7 (mitogen-activated protein kinase kinase 7): ISO PMID:31089135
- IDH1 (isocitrate dehydrogenase (NADP(+)) 1): IEP PMID:24046070
- FGFR4 (fibroblast growth factor receptor 4): disease progression, IMP PMID:29402970
- SOX30 (SRY-box transcription factor 30): disease progression, IEP PMID:26330328
- E2F3 (E2F transcription factor 3): IEP PMID:16938365
- SRC (SRC proto-oncogene, non-receptor tyrosine kinase): severity, IEP PMID:12826049
- SRSF1 (serine and arginine rich splicing factor 1): IEP PMID:23071587
- POLE (DNA polymerase epsilon, catalytic subunit): IAGP from ClinVar | ameliorates, IAGP PMID:29650000
- FGF9 (fibroblast growth factor 9): IEP PMID:28440022
- KIT (KIT proto-oncogene, receptor tyrosine kinase): IAGP from ClinVar; IAGP from ClinVar PMID:15790786; IAGP from ClinVar PMID:25741868
- MIR944 (microRNA 944): disease progression, IEP PMID:28964576
- CDKN2A (cyclin dependent kinase inhibitor 2A): IAGP from ClinVar; IAGP from ClinVar PMID:10498896; IAGP from ClinVar PMID:15235029; 1 more
- RAD52 (RAD52 DNA repair protein): ameliorates, ISO PMID:28415565 | susceptibility, IAGP PMID:22585858
- CCND2 (cyclin D2): IDA PMID:30308939
- CSF1R (colony stimulating factor 1 receptor): IEP PMID:23702648
- MIR210 (microRNA 210): IEP PMID:27777637
- PREX2 (phosphatidylinositol-3,4,5-trisphosphate dependent Rac exchange factor 2): IEP PMID:32537022
- LAMC2 (laminin subunit gamma 2): disease progression, IEP PMID:23124251
- SFTPB (surfactant protein B): susceptibility, IAGP PMID:12107845; IAGP PMID:16570259
- BSG (basigin (Ok blood group)): IEP PMID:9154157
- EMX2 (empty spiracles homeobox 2): exacerbates, IEP PMID:26132438
- TERT (telomerase reverse transcriptase): susceptibility, IAGP PMID:23908149; IAGP PMID:31935503
- PTGER2 (prostaglandin E receptor 2): disease progression, IEP PMID:19212685
- PTPN13 (protein tyrosine phosphatase non-receptor type 13): IEP PMID:22245727 | severity, IEP PMID:23906871 | susceptibility, IAGP PMID:19672627
- FAP (fibroblast activation protein alpha): IAGP from ClinVar | disease progression, IEP PMID:26252379
- CHRNB4 (cholinergic receptor nicotinic beta 4 subunit): IDA PMID:22945651; IEP PMID:20124469 | susceptibility, IAGP PMID:23397474
- MIR31 (microRNA 31): IEP PMID:21658006 | severity, IEP PMID:21890451
- WWOX (WW domain containing oxidoreductase): IAGP from ClinVar PMID:16199547
- PTEN (phosphatase and tensin homolog): IAGP from ClinVar; IAGP from ClinVar PMID:17526801
- KMT2D (lysine methyltransferase 2D): IAGP from ClinVar; IAGP PMID:24323028 | disease progression, IAGP PMID:28177435; IAGP PMID:30885352
- MAP2K1 (mitogen-activated protein kinase kinase 1): IAGP from ClinVar PMID:25741868
- CBLB (Cbl proto-oncogene B): IAGP from ClinVar | disease progression, IEP PMID:29384143
- SRSF2 (serine and arginine rich splicing factor 2): IEP PMID:23071587
- ERCC6 (ERCC excision repair 6, chromatin remodeling factor): IEP PMID:31615563
- FBN1 (fibrillin 1): IAGP from ClinVar PMID:16199547; IAGP from ClinVar PMID:25741868
- TP73 (tumor protein p73): HEP PMID:30420492 | treatment, IAGP PMID:27246533
- BIRC6 (baculoviral IAP repeat containing 6): IAGP from ClinVar | disease progression, HEP PMID:31964418
- ZPBP2 (zona pellucida binding protein 2): disease progression, IEP PMID:33083119
- PTK2 (protein tyrosine kinase 2): IAGP from ClinVar | severity, IEP PMID:23906871
- CHD4 (chromodomain helicase DNA binding protein 4): HEP PMID:28486105
- JMJD6 (jumonji domain containing 6, arginine demethylase and lysine hydroxylase): disease progression, IEP PMID:41320721
- COL5A2 (collagen type V alpha 2 chain): IAGP from ClinVar PMID:17576681
- MIR497 (microRNA 497): IMP PMID:31115562
- DUSP6 (dual specificity phosphatase 6): susceptibility, IAGP PMID:29578153
- BRAF (B-Raf proto-oncogene, serine/threonine kinase): IAGP from ClinVar; IAGP from ClinVar PMID:12068308
- HRAS (HRas proto-oncogene, GTPase): IAGP from ClinVar PMID:16329078
- CLPTM1L (CLPTM1 like): IEP PMID:24366883 | susceptibility, IAGP PMID:23908149; IAGP PMID:24386361
- GPX1 (glutathione peroxidase 1): IAGP PMID:18298806 | susceptibility, IAGP PMID:16797832
- E2F1 (E2F transcription factor 1): treatment, IDA PMID:28927142
- ARHGAP44 (Rho GTPase activating protein 44): HEP PMID:28527113
- FRZB (frizzled related protein): IEP PMID:27623992
- FGFR3 (fibroblast growth factor receptor 3): IAGP from ClinVar; IAGP from ClinVar PMID:10360402; IAGP from ClinVar PMID:25741868
- MIR154 (microRNA 154): IEP PMID:25386559
- PTCH1 (patched 1): disease progression, IAGP PMID:21889114
- PDGFRA (platelet derived growth factor receptor alpha): IAGP from ClinVar; IAGP from ClinVar PMID:24033266
- CHRNA5 (cholinergic receptor nicotinic alpha 5 subunit): IEP PMID:20124469 | susceptibility, IAGP PMID:23314339
- FBXW7 (F-box and WD repeat domain containing 7): IAGP from ClinVar; IAGP from ClinVar PMID:26619011; IAGP from ClinVar PMID:28492532
- MIR193A (microRNA 193a): exacerbates, IDA PMID:22282464
- KDM1A (lysine demethylase 1A): IAGP from ClinVar; IAGP from ClinVar PMID:25741868
- CTNNB1 (catenin beta 1): IAGP from ClinVar | disease progression, IEP PMID:27498289
- STK11 (serine/threonine kinase 11): IAGP from ClinVar; IAGP from ClinVar PMID:25741868
- ERCC6L (ERCC excision repair 6 like DNA helicase): HEP PMID:35150321
- SULT1A1 (sulfotransferase family 1A member 1): IAGP PMID:14688021
- FUBP1 (far upstream element binding protein 1): IEP PMID:32481602
- ALK (ALK receptor tyrosine kinase): IAGP from ClinVar; IAGP from ClinVar PMID:24033266; IAGP from ClinVar PMID:25741868
- PIK3CA (phosphatidylinositol-4,5-bisphosphate 3-kinase catalytic subunit alpha): IAGP from ClinVar; IAGP from ClinVar PMID:25741868
- MIR20A (microRNA 20a): IEP PMID:26560875
- CYP1B1 (cytochrome P450 family 1 subfamily B member 1): susceptibility, IAGP PMID:10739169
- NF1 (neurofibromin 1): IAGP from ClinVar PMID:10712197; IAGP from ClinVar PMID:23913538
- ATM (ATM serine/threonine kinase): susceptibility, IAGP PMID:28642860
- BIRC5 (baculoviral IAP repeat containing 5): disease progression, HEP PMID:31964418
- CYCS (cytochrome c, somatic): treatment, IEP PMID:25578497
- IDH2 (isocitrate dehydrogenase (NADP(+)) 2): IEP PMID:30128035 | severity, IEP PMID:29465809 | susceptibility, IAGP PMID:27649069
- ATRX (ATRX chromatin remodeler): severity, IEP PMID:31374064
- CLN3 (CLN3 lysosomal/endosomal transmembrane protein, battenin): IAGP from ClinVar PMID:28492532
- XPC (XPC complex subunit, DNA damage recognition and repair factor): susceptibility, IAGP PMID:15533908
- NFKB1 (nuclear factor kappa B subunit 1): IAGP from ClinVar; IAGP from ClinVar PMID:25741868
- SLC7A5 (solute carrier family 7 member 5): IGI PMID:19068093
- CCND1 (cyclin D1): disease progression, IEP PMID:27498289
- PTPRJ (protein tyrosine phosphatase receptor type J): susceptibility, IAGP PMID:19672627
- MET (MET proto-oncogene, receptor tyrosine kinase): IAGP from ClinVar; IAGP from ClinVar PMID:24728327
- TP53 (tumor protein p53): IAGP from ClinVar; IAGP from ClinVar PMID:11370630; IAGP from ClinVar PMID:11793474; 1 more
- DDR2 (discoidin domain receptor tyrosine kinase 2): IAGP from ClinVar; IAGP from ClinVar PMID:22328973; IEP PMID:22807955 | severity, IEP PMID:24885564
- TGFBR1 (transforming growth factor beta receptor 1): IAGP from ClinVar PMID:16199547
- MIR3662 (microRNA 3662): disease progression, IEP PMID:28964576

Genes annotated directly: IAGP from ClinVar (1708):
CAPZA2, UMOD, CPAP, TBC1D17, KASH5, UXS1, CERS3, METTL4, ATP2C1, SNX25, FNTA, CTDSP2, PDE1C, FGFR1, SQSTM1, PRIM1, RNF6, HPX, SUPT16H, TBC1D10A, PARP4, WAC, ABCB8, FYTTD1, ADAMTSL1,
FANCL, TACC2, SIPA1L1, LRRC25, VPS8, NFIB, ZEB2, ATP11B, R3HDM1, TBX18, MCTP1, NNT, DNASE1, MORC3, CDH26, ACAT2, TIMELESS, ARFGEF1, COL4A5, ZDHHC23, PTPN2, CSNK2B, OSBPL7, SETD2, SCARB2,
OCA2, FAT1, DACH2, PNN, CNTN1, FOXK1, RIMS2, BOD1L1, CCDC81, GMIP, XRN2, TNFRSF10A, POLR3G, ST6GALNAC2, BRIP1, TMF1, RRP7A, ANLN, PRDX2, VPS39, FSIP1, WSCD2, SLC8A1, ITPRID2, ARHGEF10L,
PSMC6, SMARCC1, PASK, RIN3, IST1, MEMO1, PHRF1, LTBP1, MPZL1, BBS4, BAG4, SYT11, CNOT10, PSEN1, ATP6V1A, SFI1, ZNF570, TANC2, ITGBL1, LRRC45, FURIN, STT3A, FLNA, FUZ, ZNF561,
DECR1, CNKSR1, STAT3, CYP11A1, PAFAH1B1, MPP7, HOOK2, IL33R, TPTE, SLC5A12, LEPR, CCDC91, PSPC1, GNB2, ANAPC1, CERK, PTPRE, ATP13A2, GDAP1, ACAD10, FAM120B, UBA2, ALPK1, ZNF148, VPS13B,
STK3, DTX2, CKAP5, MGA, CRABP2, FBXO40, FAM149A, MMP16, AFDN, FOCAD, ITFG1, OSBPL3, IL36G, DROSHA, ATP10A, ZNF611, PPHLN1, NOTCH3, SIPA1, PHB2, KIF4A, GOLGA5, POLDIP2, ANK1, URB2,
DLG1, CNNM1, CIAPIN1, CEP164, EML3, NQO2, CREBBP, COL12A1, CAND1, NUP98, ZNF236, HSPA13, PHC3, RBM47, CLCN4, EEF1AKMT1, TRIM24, SOCS7, ERGIC3, IGF2BP1, SSH3, GBP3, CDC42BPA, PGLYRP3, PLOD2,
LGALS9C, INO80, SIPA1L2, RAD18, XPO1, DOCK7, RASGEF1A, TENM4, BAZ2A, NECAP1, TMEM18, NIBAN2, FBXO28, ECH1, SMG7, BCLAF1, VIRMA, DHRS4, MADD, PHACTR2, IFT56, GNB1, MRPS5, FSTL5, HACL2,
PSMC4, SPOPL, TMBIM6, PDE10A, CRAMP1, EGFLAM, FAM120A, ITGA7, PIP4P2, HDLBP, TTLL9, IQCK, IGSF21, MSN, RBL1, JAG1, VPS16, RNF8, DHTKD1, SECISBP2, RIOK1, PLCXD1, AP2M1, LRRIQ1, RLF,
FUS, EXO1, SEC31B, ZNF711, ANK3, AGL, CD163L1, ZNF302, FAM114A1, CMBL, CAD, SCN4A, SLITRK3, SPACA7, CD109, PNKP, KNTC1, BDP1, C5orf22, OSMR, PLOD1, ZZEF1, SCP2, UBR4, MTERF4,
TTC17, WDR27, CNTNAP4, RIOK3, GNL3L, SLC44A3, IPO5, SPPL3, STIM1, TTN, VPS13D, NFIX, PPP4R1, RPIA, CCNY, GDPD3, HSPA8, EPB41L3, SHCBP1, PLEKHA7, PAG1, SWT1, TTC14, FASN, PRKCB,
TEX10, ASTN2, SLC9A2, GEMIN2, PATJ, ZNF821, DPYSL3, TENT4A, CC2D1A, TNRC6C, L3MBTL3, EHBP1, ATP5F1A, MICU2, ATIC, WDPCP, SP4, ARL5B, RABL3, LLGL1, APOL2, DYNC2H1, KIF21A, AKNA, MYH7B,
PRPF19, RALGAPB, RAB3GAP1, CYP4F3, RARA, ZGRF1, XIRP2, ZNF480, WDR43, SENP2, MOB1B, RAB40C, TPMT, MARCHF6, TXNDC16, KCNMA1, FAT3, MYL6, TFAP2A, TRIM56, CPEB4, PLPP2, ANKRD16, CEP43, RNF138,
PLEKHG7, DNAH9, ARL15, ATP2A2, PHF21A, DIAPH2, HERPUD2, ESRRG, AGAP1, DMGDH, STK24, ZFAT, SBSN, ZNF74, RNF13, FRMD6, PIGA, FBXW11, MS4A7, API5, KHSRP, SNTG1, INTS6, KIF20B, AP5Z1,
SERTAD4, HDAC2, ESRRB, HS3ST4, ARHGAP15, SKA3, NME7, SLC4A7, RABEP2, YTHDC2, TLK2, XAB2, NEDD1, CERS5, PIP5K1A, PIP5K1B, NLRP4, CENPE, PCGF6, PPFIA3, MUC16, UNC93B1, NOVA1, RPL7, B3GLCT,
LRRC39, C14orf39, NEXMIF, GID4, SESTD1, PCDH10, FGFR2, TBC1D2B, CDC42BPG, PRPF31, ANO8, INTS8, CSMD1, METTL6, ZNF738, ZNF69, ITGAX, MEIS3, MAP3K13, PDPK1, PDZD2, SNX7, LAIR2, ABCA7, MSLN,
CXXC1, POGLUT2, TUBGCP3, TNFAIP2, IRX2, NADK, ARFGEF2, SLCO1B1, CHID1, OLFM3, FRAS1, CISD1, BMP1, MALT1, CTSL, DYNC1I2, SLC35F1, SCN2A, PLXDC2, LDHD, GINM1, DDX6, LBHD1, TMLHE, ATG12,
DAXX, EYA4, SRF, BRMS1, NUBP2, ITPKC, GPI, ZNF846, ABCC2, AGPS, SORBS1, SLIT2, LTK, NISCH, USP13, GDAP2, TMEM38B, TM2D2, CLSTN3, STAT1, SMC3, SENP7, POLD3, ZNF827, MTARC1,
BCHE, THEMIS, MDH1B, EXT1, ARHGAP25, PSMA4, OLFML2A, INTS10, DSP, MYH9, NAGK, DIP2C, KDM5C, SV2B, KDM6A, CDK12, COL5A1, IGDCC4, APOL4, IQGAP3, EXOC2, GTF2F1, NCSTN, PRRG3, MBOAT2,
SPTBN1, CBLL1, RPAP3, CPSF3, TMEM237, PLXNB3, EIF3K, ADGRG2, FAM107B, SEC23IP, STAB2, OPTN, AHCYL2, DLGAP1, YBX3, CCZ1, GTF3C1, MARCHF5, PAN3, MORC1, RCHY1, EIF4G2, RPS6KC1, SDC4, EMCN,
CPXM2, DIXDC1, CUL2, NCOR2, FMNL2, GAK, EMC1, USP33, ADD3, KAT6A, ELP2, KCNAB1, XPNPEP3, DHX36, KANSL1, SLC43A1, ROR1, TNS4, SND1, JMJD1C, MED17, HECTD4, FANK1, TUT4, RNMT,
COL7A1, POU6F2, TAOK3, ABHD16A, AMBP, FAM110C, ITSN1, IZUMO4, EIF2AK4, RENBP, ASAP2, SF3B4, DRAM2, CAMK1G, GRM3, TBX4, RIOK2, TSEN34, XYLT1, UPF3A, NT5M, RIN1, CCDC82, KGD4, CDK1,
FRK, CHORDC1, ZNF438, DAGLB, UBR2, ZDHHC21, CCDC74B, INPP4B, MARCO, EP300, PFKP, OTOF, ATG9B, TRIP12, ZKSCAN2, NCOA2, MSL3, UBLCP1, PLEKHG4B, RAB4A, IFNAR1, SLC25A10, TAFAZZIN, ZNF572, LAT,
TRA2B, CHPT1, SLC39A4, TBC1D15, ICE1, ARVCF, ATP7B, IQCN, STIL, HP1BP3, UROD, CNTLN, ACVR2A, ACACA, PLAA, DDX41, C6orf136, ANKRD12, QSOX1, ZNF836, YTHDF2, SCRIB, NUF2, MAP3K15, BRAT1,
BAIAP2L1, SEMA4D, SAMHD1, SCFD1, IQCE, PRPF18, AIDA, RANBP2, ALDH3B2, LRIF1, SLC16A13, BMPR2, SCMH1, L3MBTL4, SPACA1, RHOBTB2, C2CD3, SLC41A2, INPP5J, NAV3, ZNF254, WDR25, NCKAP1, BRWD3, DGKQ,
ARMC8, ARK2N, NCOA3, CNR1, PRSS36, TCTN2, CACNA1B, ZNF486, ZNF343, TET1, NPY5R, ADAMTS20, RBM19, GNPTAB, LSM14B, PRKD3, PLXNB2, COL1A2, NR4A2, DMXL1, NLRP2, HAUS1, GPC6, THSD7A, SPATA17,
RASA3, MAP4, AK8, PLD1, IL17RE, UBE3D, RRBP1, DNAJC11, THAP3, KCNK10, RAB2B, SHANK1, SACK1C, MRPL45, OPRK1, WNK1, ENOX2, IMP4, KCNH1, PPARG, ENDOV, ERBB2, MS4A6A, OLFML2B, YY1AP1,
BOC, NRDC, TMEM266, LRRK2, ARF5, COL3A1, NOTCH2, ZP3, DIMT1, KIF22, CCSER1, AKAP13, OSBPL6, EOLA1, CLCN2, KRT20, THOC5, ATXN10, ZNF296, NRBP1, ZNF622, KARS1, OAT, PLEKHG1, RHPN1,
STK36, ASH2L, ARHGEF11, CHD1, CEP95, CENPH, FN3K, PMM1, PEX5L, HOXD9, OTULIN, MAP3K20, ADRM1, EZH2, C17orf58, TCERG1, CUX1, PRRC2C, CSTPP1, PLEKHA5, RPGR, LRRC59, LAMA2, LEMD3, MYO5B,
EOLA2, PI4KA, RILPL1, PLPPR4, SLC44A5, DAW1, ZNF831, COX4I1, CHCHD5, ZBP1, CIAO1, TTLL5, SRSF6, PIGN, MYBPC1, RYR1, RPS6KA5, WWC3, CHCHD6, LPIN3, GTPBP10, HSD17B11, FBXO8, CWC25, FAM221A,
RRAS2, NDUFB5, NPR2, ZFAND4, STEAP2, ARHGEF1, ECI2, ATR, PPP4R2, PGAP1, NALCN, GNAI2, TGM1, SYTL2, PROM1, WDR72, NBR1, TLN2, SEMA4F, ACSS1, PSMG2, LRRC36, PFAS, UTRN, DOCK4,
HEATR5B, RAPGEF2, SGF29, ATP5F1B, WDR91, CIP2A, KRT19, TMEM175, DDX21, PCID2, HSPA4L, SDK1, PKHD1L1, CDC27, HSPA5, PKP2, ACP5, MYOM3, TBC1D8B, CARM1, CD46, NMRK1, CLVS2, SEMA5B, DRC9,
DHX57, C3orf18, NUP188, CPSF7, GRM4, DCAF13, MELTF, AP3B1, TOPBP1, ARHGEF26, BBS5, ANKRD26, GPR162, ALKBH4, ATG7, TMEM63A, DDX3X, DARS1, QSER1, HYAL4, TMCO1, ATP6V1B2, NSUN6, SUZ12, PRKDC,
KIAA0319L, FAM8A1, PTPRR, PUM2, ZNF746, BLTP2, NUCLEOLIN, LCE3D, AKAP9, CDC42BPB, DUSP16, NUP155, SEMA5A, TCP1, ASTN1, RICTOR, ABCC5, PLK1, SYNE3, ACTR10, PXDNL, FAM91A1, PTPRC, GRHL1, CTSZ,
SRSF4, OPRM1, LCMT1, SEMA3F, CSNK1D, RUNX1T1, PEX1, HSPA9, PGBD1, INKA2, VSIG10, SMG9, POT1, HRH2, ABCA2, CNTRL, MYCBP2, USP16, ADH1B, EIF4E2, ASPHD2, LRP1, DIP2A, XDH, PARP1,
BAG6, CIT, RAB13, ZFYVE16, GLB1L2, FBN2, USP30, CPZ, SRPK1, RPN2, CCDC158, F8, SRGAP1, TTK, C3, DCC, GPD2, NFKBIZ, USP34, MCM6, HEATR5A, CAPN7, FYCO1, TRMT5, NPAS2,
ZNF771, CHEK1, MTRR, APTR, DAZAP1, PDGFC, RB1, ENY2, PDE4DIP, FERRY3, TLE3, ZMYM6, TAOK2, CHRNB2, TEC, COG5, STRAP, LRRCC1, CLVS1, NSD1, STK26, HTT, SLC25A38, ADAM17, TRHDE,
SHROOM1, PRIM2, CT47B1, TRAPPC8, NOTCH1, SS18, COL6A5, FCER1A, SAGE1, PLXNA3, OR9Q1, KDM4C, CORO2A, PRAG1, CWC27, RGL1, GBP2, ESYT2, AGFG1, MTA3, ARHGAP12, GRB10, NR2C1, ATAD2, ANKK1,
ANKMY2, CHD9, CSGALNACT2, HMGCLL1, HSP90B1, LAMA3, NEDD4L, CSNK1G1, PIK3AP1, PHOSPHO1, NSFL1C, CREM, FASTKD4, DNAJA2, MME, TMEM161B, MLXIPL, RAI14, PITPNM1, ERG28, SEC24C, ZNF277, HSPG2, SELE, GPN3,
TIMMDC1, ABCA1, SERPINF2, KCNMB3, RXYLT1, MYRF, NBAS, WRN, POLR3B, PLA2R1, LRIG3, SMPD4, HGF, SNTB1, IBTK, IFT74, TRRAP, DMTF1, ASIC2, TECR, PLK3, DSCAM, RHBDD1, CDIP1, CEP250,
CDHR3, CXCL16, AP1G1, TMEM131, HECW2, ASAP3, MAP3K9, PIP4K2B, DPP7, PDE8B, DDIAS, GLRX3, CDCA8, A1CF, FZR1, SLC12A9, CEP192, TMEM39B, CYTIP, SLC37A2, PBXIP1, PIK3R2, MAML2, TNPO1, PIK3C3,
ZC3H6, DUOX2, ARHGAP36, TELO2, SREK1, SLC45A4, SBF1, DDX18, DNAAF9, PNPT1, TOPORS, ZSCAN31, ATAD3B, SIRPA, STAG1, BICRAL, ELF1, PIK3R1, CYP2D6, BRDT, UBA1, HYCC1, MICAL3, LOC100128885, SLC38A9,
RRM1, TMPRSS3, MTCH1, CSMD3, EIF3L, KANK1, TARBP1, KAT6B, PFKL, VARS2, MED23, ARID1B, FTSJ3, SLC20A2, PRPF40A, ST6GALNAC3, TOMM40L, SHROOM2, GOLGA3, GAN, SMG5, PPP3CA, SLC35F3, TP53BP2, ALDH3B1,
CACYBP, RNF213, ABCA5, TRIOBP, ATAD2B, SIDT1, MOGS, CIMAP1D, LMF2, PTPRM, RHEB, FMNL3, VPS18, ANKS1A, ECPAS, TMCC2, SP100, CEP41, DELE1, POU2F1, MRPS18B, FAS, WDR70, AUP1, VANGL1,
SUSD6, PRKACB, PRKCSH, MARK4, PROS1, PLA2G4D, STEEP1, SIX3, ALDH16A1, B3GAT3, CRYGN, SPOCK1, EPHA2, PSMB4, MED13, NRP2, THSD7B, SH2B3, LIN7B, NUP107, MAN1A2, VAV3, TLK1, ECT2L, DCUN1D4,
CATSPER2, DOK1, SLC33A1, ADAMTS10, PREP, RABGGTB, HSDL2, IL7R, OPA1, MSL1, ADGRL3, CASD1, GSE1, ULBP2, DCAF8, AVEN, KCTD3, ATP2B1, GIMAP2, RNF130, DOT1L, HLX, KRT222, ALDH2, MAPRE1,
ABCC10, DHX15, VMA12, CUL1, GPC2, FBLN1, DNAJC19, PLD2, ATP7A, CCDC39, RIGI, ARGLU1, COMMD10, SNX5, PGM1, GOLGB1, CRYBG3, ADAM9, SEC14L1, PLXNA4, ANAPC5, EEFSEC, PPFIBP2, HNRNPL, ALPK3,
CLUH, P3H1, TMEM184A, KLHL2, GLIPR1L2, LLGL2, EHMT1, DBF4B, ATG4A, EXPH5, ARID4B, PNPLA3, NEU4, AKAP8L, SMC5, MED27, FAT4, LRBA, LAMP2, INSR, STAT4, MEIS1, ENTPD6, LAIR1, RBM5,
GDE1, MYO9B, BMAL2, WDR35, SLC15A4, CPNE3, USP15, FCRL5, ITGAV, GLG1, MEGF6, HAGHL, DSG2, COX10, SPOCK3, PFKFB4, SPEF2, GTF3C3, SCEL, EPC2, TBP, TRAF7, PTPRA, LARP4B, TNIP1,
ACTR3, EPB41L2, FNDC3B, ZWINT, CEP120, MTMR10, SLC4A2, CEP135, FOLH1, NAA15, TMTC2, ATP13A5, QPCT, SATB1, MUTYH, ABI3BP, COG6, KIDINS220, PDIA5, FN1, SERPINB13, LRP2, KMT2C, HEATR1, ALG9,
ABLIM1, METTL23, LRCH4, VCAM1, SLC15A2, UVSSA, HACD4, VPS28, ACTN4, MKRN2, HS2ST1, KCTD13, PTPRZ1, BANP, PTPN7, MAST3, ASH1L, DDI2, ACP6, NUP210, H3C2, DSEL, SMCO4, LIMCH1, PLCB3,
ZC3H8, ADCY9, CCT3, ANKRD22, DAD1, PTDSS1, RYR2, METTL22, KLK5, XRCC5, PRPF4, ITGA2, MTSS2, SUGP2, VAV2, USP36, LAMB4, METTL25, NCAM2, AMPH, NACC2, CHD2, TTC13, MAL, SENP1,
ASCC3, CCNA2, TLE1, ITPRID1, NUDCD3, PRTG, LRRC40, PCLO, SEL1L2, NAE1, FOXP4, PIP4K2A, GPC3, AMD1, EXOC6, COPG1, PLOD3, RETREG1, RBFOX2, POLR1A, TRIM37, HPS5, ANTXR1, SIGLEC1, PRUNE2,
FIP1L1, FH, CDH18, DMXL2, MTHFD2, TNC, GLI1, ZW10, CLCN3, SAE1, RIC1, RCOR3, MLLT10, AFF4, TC2N, MAP3K4, RPAP1, ACTR2, ADGRV1, RUVBL2, CR2, TUBGCP5, PTK7, AHCTF1, PDCD4,
RAB10, MGAT4B, HGS, MTR, PIKFYVE, COG2, CMYA5, ABLIM2, NSMCE2, TSLIG3C, EML2, IFIH1, F12, MYO1B, DIP2B, PRKD2, AFP, OSBPL5, WDR19, KIF26B, AFAP1, XIST, SPAG1, GXYLT2, HERC4,
NSG2, TMEM67, NUDCD1, ZNHIT1, P2RX7, ITM2B, PSMD2, CACNA1C, RPS6KA1, PRPSAP2, NME6, BIN1, CASP8, ARPC2, TACR1, MRPL14, MRE11, COL22A1, CFH, SMCHD1, KIF3A, NOC4L, KCTD8, MED12, ROS1,
MINDY3, SERINC5, SLC5A6, ADCY3, PSTK, BFSP1, FAM151B, ADGRB3, BTN3A1, HUWE1, FRY, CDH8, EFR3A, ITCH, KIF18A, EPHX1, UBAP2, ANK2, CPED1, CUL9, ARSA, YARS1, VPS35L, CNOT3, CCDC15,
PARP9, NUAK2, EHMT2, LTV1, STARD7, NT5C3A, SDR16C5, ARHGAP27, TMEM132A, MAIP1, PUS1, CNGB1, PPFIBP1, C2CD5, CLEC16A, ZNF248, UHRF1, VAC14, RECQL4, SLFN13, PSD3, BRD8, COL21A1, EP400, CDK14,
BABAM1, B3GAT1, ACACB, UTP20, SPAG9, SMARCB1, GRM8, KLHL1, CDH12, IDO1, GPHN, VPS13C, RAB5C, PRMT7, EPHB3, CHMP7, PLS1, ABCC11, TOP1, PPP2R2A, AQR, POLR3E, LMO7, COMMD7, ANKS6,
PITPNB, TNRC18, CEP89, DBNL, GCA, FOXP1, MBD1, MAPDA, KIF1B, CEP162, CDS2, DAB2, VEZF1, ALMS1, CCDC97, KLK8, STARD3NL, PDS5B, RANBP17, HERC2, CNTN4, MAK16, GORASP2, PKM, PTPN6,
ZRANB3, SEL1L3, DPH6, CCDC102B, APOH, CAPN2, ITGAM, PNPLA6, BABAM2, UFL1, TRAF2, ZNF462, COL27A1, TGFBI, PDGFRB, NOX4, TSC2, RTTN, NLRP13, NIPSNAP2, PABPC1, CD1B, PARD3, MEGF10, CCDC191,
NPLOC4, ABAT, SRBD1, MAGED1, PRKCD, FKBP15, CALM3, ZNF18, LRP1B, MRPL13, MPDZ, WDFY1, RARG, MRS2, ZUP1, TRNAU1AP, ENOPH1, GCN1, IPO9, C18orf54, MSRB2, USH2A, TNIK, LMBRD2, OBSL1,
GTF2H1, CDC40, TRIM27, ALS2, KIAA0319, TCF25, EMC7, TTC7A, CHUK, PTPN3, ZBTB21, TNN, KRAS, CCT4, DYNC1H1, SULF1, RAB2A, COPA, DSG3, NDRG1, NLGN3, HDGF, PIF1, RBBP6, GYPB,
ABCB11, M6PR, ORC4, MTSS1, MMADHC, FER, MAP3K1, SACS, PPP4R3B, GALNTL6, POF1B, MTHFD1L, SPSB4, NUP205, HTRA2, CNTNAP2, GBP5, ZNF610, AMN1, FNIP1, ZWILCH, ATMIN, GABRG1, ARHGAP17, NUP133,
GABRR1, RBM39, ITPR3, AKAP1, INTS1, TFR2, IARS2, CA11, HCN1, ASAP1, ADAMTS13, GTF2A1, TATDN1, ABCA3, NBPF1, AKAP6, KIFC2, MBD5, PLEKHH3, CNKSR2, SPATC1L, JPT2, UGGT1, MBTPS1, ID1,
GRIP1, PLD3, DGKD, PSENEN, MKS1, CDK6, KDM4B, ADGRB2, ACSM5, SAXO6, SEZ6L2, ZNF92, USP49, HLA-DQA2, CDH4, TMEM9, TNNI2, HOOK1, RAB3D, ADAMTS12, ANKRD50, SART1, MYO15A, ATP1B1, AACS,
CKMT1A, TRIM33, ADAMTSL3, PSMD1, EIF2AK1, ZNF555, WDR54, RABGAP1L, TRPM2, FAU, EPS15L1, NOP58, FARSB, HECTD1, TBC1D23, MON2, UNC13C, FIBCD1, SLC6A3, PHF2, SMARCA5, CTH, MAP7, ROCK2, EPHA1,
USP37, UBE3C, KAT8, SLIT3, DCUN1D5, PPME1, NLRC5, TMEM216, BLTP1, MTMR11, PLCH2, MED13L, TLE4, NRK, AASDH, NUGGC, SLC2A9, LAMA5, PIP4P1, WDFY3, CDH11, SHTN1, ABT1, MCM4, PPP2R3B,
IRS1, ZNF600, CCDC93, GALNT13, BSPRY, AMOT, TRAK2, GRAMD1A

Shown not to apply (1):
- CLPTM1L : no association, IAGP PMID:24861918

Disease: lung squamous cell carcinoma
A non-small cell lung carcinoma that has material basis in the squamous cell.
Identifier: DOID:3907
Synonyms: epidermoid carcinoma of lung; epidermoid cell carcinoma of the lung; LUSC; SCC - Squamous cell carcinoma of lung; Squamous cell carcinoma of lung; squamous cell carcinoma of the lung
Parent terms: is a squamous cell carcinoma; is a lung non-small cell carcinoma
